Organism: Homo sapiens
Source: Harmonizome dataset HMDB Metabolites of Enzymes
Set type: metabolite
Association: protein-metabolite associations by manual literature curation
Measurement: association by literature curation

Genes (34):
- APOA1 (apolipoprotein A1)
- APOA4 (apolipoprotein A4)
- APOA5 (apolipoprotein A5)
- APOB (apolipoprotein B)
- APOC3 (apolipoprotein C3)
- APOE (apolipoprotein E)
- CD36 (CD36 molecule (CD36 blood group))
- CEL (carboxyl ester lipase)
- CES1 (carboxylesterase 1)
- CETP (cholesteryl ester transfer protein)
- CPT1A (carnitine palmitoyltransferase 1A)
- CPT1B (carnitine palmitoyltransferase 1B)
- CPT2 (carnitine palmitoyltransferase 2)
- DGAT1 (diacylglycerol O-acyltransferase 1)
- DGAT2 (diacylglycerol O-acyltransferase 2)
- LIPA (lipase A, lysosomal acid type)
- LIPC (lipase C, hepatic type)
- LIPE (lipase E, hormone sensitive type)
- LIPF (lipase F, gastric type)
- LIPG (lipase G, endothelial type)
- LPL (lipoprotein lipase)
- MGLL (monoglyceride lipase)
- MOGAT1 (monoacylglycerol O-acyltransferase 1)
- MOGAT2 (monoacylglycerol O-acyltransferase 2)
- MOGAT3 (monoacylglycerol O-acyltransferase 3)
- MTTP (microsomal triglyceride transfer protein)
- P4HB (prolyl 4-hydroxylase subunit beta)
- PLB1 (phospholipase B1)
- PNLIP (pancreatic lipase)
- PNLIPRP1 (pancreatic lipase related protein 1)
- PNLIPRP2 (pancreatic lipase related protein 2 (gene/pseudogene))
- PNPLA3 (patatin like domain 3, 1-acylglycerol-3-phosphate O-acyltransferase)
- PNPLA4 (patatin like domain 4, phospholipase and triacylglycerol lipase)
- SLC27A1 (solute carrier family 27 member 1)

Gene set: TG(18:1(11Z)/22:6(4Z,7Z,10Z,13Z,16Z,19Z)/18:3(9Z,12Z,15Z))
Link: http://www.hmdb.ca/metabolites/HMDB49674
